22RV1
Homo sapiens, Harmonizome dataset Achilles Cell Line Gene Essentiality Profiles

Human prostate carcinoma cell line; derived from a human prostate carcinoma xenograft (CWR22R) that was serially propagated in nude mice after castration-induced regression and relapse of the parental, androgen-dependent CWR22 xenograft. (BRENDA Tissue and Enzyme Source Ontology, BTO_0002999)

Set type: cell line
Association: gene-cell line associations by sensitivity of cell line to gene knockdown
Measurement: relative cell proliferation

Increased fitness (138):
- MAPRE2 (microtubule associated protein RP/EB family member 2)
- JMJD7-PLA2G4B (JMJD7-PLA2G4B readthrough)
- PRDM2 (PR/SET domain 2)
- USP30 (ubiquitin specific peptidase 30)
- CRELD1 (CRELD disulfide isomerase 1)
- PLA2G4B (phospholipase A2 group IVB)
- DMTF1 (cyclin D binding myb like transcription factor 1)
- AMD1 (adenosylmethionine decarboxylase 1)
- NRDC (nardilysin convertase)
- ORM1 (orosomucoid 1)
- TRPV6 (transient receptor potential cation channel subfamily V member 6)
- CD163 (CD163 molecule)
- MLH1 (mutL homolog 1)
- EFNB2 (ephrin B2)
- PPP1R9A (protein phosphatase 1 regulatory subunit 9A)
- SLC39A12 (solute carrier family 39 member 12)
- RIPK1 (receptor interacting serine/threonine kinase 1)
- TRPM1 (transient receptor potential cation channel subfamily M member 1)
- SERPINA12 (serpin family A member 12)
- ZSCAN4 (zinc finger and SCAN domain containing 4)
- RAP1B (RAP1B, member of RAS oncogene family)
- SIN3B (SIN3 transcription regulator family member B)
- ADNP (activity dependent neuroprotector homeobox)
- KAT7 (lysine acetyltransferase 7)
- BATF (basic leucine zipper ATF-like transcription factor)
- POU2AF1 (POU class 2 homeobox associating factor 1)
- RCOR3 (REST corepressor 3)
- TRHR (thyrotropin releasing hormone receptor)
- WSB2 (WD repeat and SOCS box containing 2)
- SLC35D4 (solute carrier family 35 member D4)
- UBA1 (ubiquitin like modifier activating enzyme 1)
- DHRS4 (dehydrogenase/reductase 4)
- ZNF473 (zinc finger protein 473)
- TAMALIN (trafficking regulator and scaffold protein tamalin)
- THOC6 (THO complex subunit 6)
- RPS19 (ribosomal protein S19)
- POLR1F (RNA polymerase I subunit F)
- C14orf39 (chromosome 14 open reading frame 39)
- IRX5 (iroquois homeobox 5)
- NEK5 (NIMA related kinase 5)
- TRPC7 (transient receptor potential cation channel subfamily C member 7)
- COL11A1 (collagen type XI alpha 1 chain)
- PSAT1 (phosphoserine aminotransferase 1)
- RPRD1A (regulation of nuclear pre-mRNA domain containing 1A)
- IGF1 (insulin like growth factor 1)
- LRP4 (LDL receptor related protein 4)
- SLC35B4 (solute carrier family 35 member B4)
- RXRG (retinoid X receptor gamma)
- GCH1 (GTP cyclohydrolase 1)
- RGR (retinal G protein coupled receptor)
- BMP3 (bone morphogenetic protein 3)
- TEAD3 (TEA domain transcription factor 3)
- GUCY2F (guanylate cyclase 2F, retinal)
- SSX2 (SSX family member 2)
- CRELD2 (CRELD disulfide isomerase 2)
- PRSS55 (serine protease 55)
- SNAPC1 (small nuclear RNA activating complex polypeptide 1)
- UFC1 (ubiquitin-fold modifier conjugating enzyme 1)
- MEF2C (myocyte enhancer factor 2C)
- CPNE3 (copine 3)
- SMPD3 (sphingomyelin phosphodiesterase 3)
- RASA1 (RAS p21 protein activator 1)
- CHEK2 (checkpoint kinase 2)
- ABCA5 (ATP binding cassette subfamily A member 5)
- FBXL5 (F-box and leucine rich repeat protein 5)
- EDF1 (endothelial differentiation related factor 1)
- OR7E91P (olfactory receptor family 7 subfamily E member 91 pseudogene)
- BBS4 (Bardet-Biedl syndrome 4)
- DKK3 (dickkopf Wnt signaling pathway inhibitor 3)
- CANX (calnexin)
- SGK1 (serum/glucocorticoid regulated kinase 1)
- C1QA (complement C1q A chain)
- NEDD4 (NEDD4 E3 ubiquitin protein ligase)
- SP8 (Sp8 transcription factor)
- BRAP (BRCA1 associated protein)
- THOP1 (thimet oligopeptidase 1)
- CYP24A1 (cytochrome P450 family 24 subfamily A member 1)
- RHOQ (ras homolog family member Q)
- S100A10 (S100 calcium binding protein A10)
- PTGIR (prostaglandin I2 receptor)
- BAG2 (BAG cochaperone 2)
- TRMT1 (tRNA methyltransferase 1)
- MFAP1 (microfibril associated protein 1)
- PSMA1 (proteasome 20S subunit alpha 1)
- P2RX4 (purinergic receptor P2X 4)
- STAT5B (signal transducer and activator of transcription 5B)
- SNTB2 (syntrophin beta 2)
- POLE (DNA polymerase epsilon, catalytic subunit)
- CHEK2P2 (CHEK2 pseudogene 2)
- ALDH1B1 (aldehyde dehydrogenase 1 family member B1)
- CHST10 (carbohydrate sulfotransferase 10)
- SSX2B (SSX family member 2B)
- POLR2J (RNA polymerase II subunit J)
- NAV3 (neuron navigator 3)
- RSPRY1 (ring finger and SPRY domain containing 1)
- E2F3 (E2F transcription factor 3)
- MERTK (MER proto-oncogene, tyrosine kinase)
- APOC3 (apolipoprotein C3)
- PTBP1 (polypyrimidine tract binding protein 1)
- WFDC12 (WAP four-disulfide core domain 12)
- RPL37 (ribosomal protein L37)
- BEGAIN (brain enriched guanylate kinase associated)
- MST1R (macrophage stimulating 1 receptor)
- KIF5B (kinesin family member 5B)
- RAX (retina and anterior neural fold homeobox)
- ONECUT1 (one cut homeobox 1)
- EMD (emerin)
- MKX (mohawk homeobox)
- RBM8A (RNA binding motif protein 8A)
- ARF1 (ARF GTPase 1)
- CCNG1 (cyclin G1)
- PRDM16 (PR/SET domain 16)
- SF3A3 (splicing factor 3a subunit 3)
- TMPRSS11D (transmembrane serine protease 11D)
- DDX49 (DEAD-box helicase 49)
- POLR2J4 (RNA polymerase II subunit J4 (pseudogene))
- PRKCSH (PRKCSH beta subunit of glucosidase II)
- PRTN3 (proteinase 3)
- PTPRU (protein tyrosine phosphatase receptor type U)
- MELTF (melanotransferrin)
- CTDNEP1 (CTD nuclear envelope phosphatase 1)
- BRF2 (BRF2 general transcription factor IIIB subunit)
- OPN5 (opsin 5)
- GBA2 (glucosylceramidase beta 2)
- TGIF1 (TGFB induced factor homeobox 1)
- HLA-DPA1 (major histocompatibility complex, class II, DP alpha 1)
- SLC39A7 (solute carrier family 39 member 7)
- TRIP4 (thyroid hormone receptor interactor 4)
- MDC1 (mediator of DNA damage checkpoint 1)
- EXOSC9 (exosome component 9)
- ATIC (5-aminoimidazole-4-carboxamide ribonucleotide formyltransferase/IMP cyclohydrolase)
- SLC41A1 (solute carrier family 41 member 1)
- PAICS (phosphoribosylaminoimidazole carboxylase and phosphoribosylaminoimidazolesuccinocarboxamide synthase)
- YAP1 (Yes1 associated transcriptional regulator)
- ZNF484 (zinc finger protein 484)
- HOXA4 (homeobox A4)
- RPL32 (ribosomal protein L32)
- SAMD4B (sterile alpha motif domain containing 4B)

Decreased fitness (164):
RAB9A, XPR1, APOA5, STARD8, OR13A1, PRSS48, GRB10, UBQLN4, KIF16B, NUMB, QDPR, AMELX, PTGFR, RNF13, LSM1, LGR6, GPR107, COG3, PSAP, SLC33A1, SNX2, UGT2B17, NAT8, GSTP1, LCN15,
GAP43, BBS1, TBX3, SRI, ADGRE1, C6orf118, SIRPA, PECAM1, CLN8, PRKDC, MAPK9, SLC22A12, TMEM9, CYP4F22, ADGRE2, ST3GAL5, SLC37A1, TAF4, CLCA2, DEGS2, PGM3, KCNK4, PKD2L1, ARHGAP15, DPM2,
AXL, RASL11B, MYNN, ZBTB33, OR1N2, DHTKD1, HNRNPA3, IRF2BPL, REG1B, PLXNC1, RP1, ZNF382, RHPN1, SAFB, CELF2, ZMYND11, S100A4, CREG1, ANXA7, MPPE1, PCDHGA10, TXN, BMPR2, FOXA1, USP6,
MTFMT, AIRE, CD46, DDHD2, BTK, PLEKHG1, UGT1A1, ULBP3, ARAP3, SKA2, IFIT3, CNTRL, MAPT, TRIM6, PCDH17, SLC10A5, RNF144B, ATP6V1G2, ZSCAN5A, PYROXD1, LMO1, ARID1B, HSPA14, EIF2B1, UGT2B15,
ATP5MC3, IDH1, PARP16, PPP4R1, TCF20, HNRNPA3P1, PSME1, STK35, AKR7A2P1, CHI3L2, H3-5, NECTIN4, CCL14, MTREX, PRDM1, SDK1, TREML2, CHRNA3, INTS3, MAP3K8, FREM1, SPTLC1, GPR15, PSEN1, TFB2M,
KDM3B, C1orf87, SPTAN1, RNF19B, RND3, ABCC3, TSHZ2, GPR155, CD248, FAM131B, DCTN1, KIR3DX1, GNG7, TCERG1L, NF1, TRAIP, SULT4A1, SLCO1B1, UBQLN1, IL20, TM9SF2, ACAT1, POR, STAT3, ENPP2,
PRRG4, NUDT7, AMY2A, NAT8B, PCSK4, SLC4A7, NMNAT1, GJA4, SPDEF, ZCCHC9, RPH3A, ZP3, DHX36, H2BW2
